Gene list: MP_ABNORMAL_SUCKLING_REFLEX
Species: Mus musculus
Database: MSigDB 2026.2.Mm, Mammalian Phenotype Ontology
Description: any anomaly in the ability to orient and open/close mouth in sucking pattern in response to external light touching or stroking of the chin
Exact source: MP:0020863

Members (19):
Clcf1, Grin2b, Inhba, Shank3, Ntf3, Igf2r, Dhcr7, Ntrk2, Adnp, Grin1, Rnd3, Cdk5, Abca12, Dync1h1, Pou4f1, Cntfr, Mapk6, Slc27a4, Kcnj13
